Gene list: slc12a1
Species: Homo sapiens
Database: Harmonizome dataset GeneRIF Biological Term Annotations
Description: solute carrier family 12 (sodium/potassium/chloride transporter), member 1. This gene encodes a kidney-specific sodium-potassium-chloride cotransporter that is expressed on the luminal membrane of renal epithelial cells of the thick ascending limb of Henle's loop and the macula densa. It plays a key role in concentrating urine and accounts for most of the NaCl resorption. It is sensitive to such diuretics as furosemide and bumetanide. Some Bartter-like syndromes result from defects in this gene. Alternative splicing results in multiple transcript variants encoding distinct isoforms. Additional splice variants have been described but their biological validity in humans has not been experimentally proven.[provided by RefSeq, May 2010] (NCBI Entrez Gene Database, 6557)
Set type: biological term
Association: gene-biological term associations from literature-supported statements describing functions of genes
Measurement: association by literature curation

Genes (4):
KCNJ1, SLC12A1, LEO1, SLC12A3
